microRNA set: regulation of hematopoietic progenitor cell differentiation
Species: Homo sapiens
Database: miEAA, miRPathDB GO Biological process mature

microRNAs (6):
hsa-miR-378a-3p hsa-miR-27a-3p hsa-miR-324-5p hsa-miR-92a-3p hsa-miR-331-3p hsa-miR-200a-3p
